# MCC13 (part 2 of 2)

Organism: Homo sapiens
Source: Harmonizome dataset COSMIC Cell Line Gene Mutation Profiles
Set type: cell line
Association: gene-cell line associations by mutation of gene in cell line
Measurement: gene mutation by data aggregation

cell line derived from -666 (Catalogue of Somatic Mutations In Cancer)

Genes, continued:
MRPS7, MRTFA, MRTFB, MS4A1, MS4A12, MS4A14, MS4A4A, MS4A6A, MSANTD1, MSH3, MST1, MTAP, MTCL1, MTFP1, MTHFR, MTHFS, MTM1, MTMR11, MTMR8, MTOR, MTUS2, MUC12, MUC16, MUC17, MUC19,
MUC2, MUC3A, MUC3B, MUC4, MUC5AC, MUC5B, MUTYH, MVB12A, MVB12B, MX1, MX2, MXRA5, MYB, MYBL1, MYBL2, MYBPC2, MYBPC3, MYCBPAP, MYCT1, MYH1, MYH10, MYH11, MYH13, MYH2, MYH3,
MYH6, MYH7, MYH7B, MYH8, MYL6, MYLK, MYLK2, MYMK, MYO10, MYO15A, MYO16, MYO18B, MYO1A, MYO1D, MYO1E, MYO1F, MYO3A, MYO5A, MYO5C, MYO6, MYO7A, MYO7B, MYO9A, MYOCD, MYOF,
MYOM1, MYOM2, MYPN, MYPOP, MYRIP, MYT1, MYT1L, N4BP1, NAA11, NAA80, NACA, NACAD, NAGPA, NAP1L2, NAT2, NAV1, NAV2, NAV3, NBAS, NBEAL1, NBEAL2, NBPF3, NCAM2, NCAN, NCAPD3,
NCAPG, NCAPG2, NCAPH, NCDN, NCF4, NCKAP1L, NCKAP5, NCOA2, NCOA5, NCOA6, NCOR2, NCR1, NCR3, NDNF, NDOR1, NDST1, NDST4, NDUFB6, NEB, NEBL, NECTIN4, NEDD4, NEGR1, NEK10, NEK5,
NEK8, NELFE, NEMF, NES, NETO2, NEU2, NEURL2, NEURL4, NEXMIF, NF1, NFAM1, NFATC2, NFE2L2, NFKBIE, NFRKB, NGEF, NGF, NHSL1, NIBAN1, NID1, NID2, NINL, NIPAL4, NIPBL, NIT2,
NKG7, NKRF, NKTR, NKX2-4, NLE1, NLGN2, NLGN3, NLGN4X, NLRC5, NLRP10, NLRP11, NLRP12, NLRP13, NLRP14, NLRP2, NLRP4, NLRP5, NLRP7, NLRP8, NLRP9, NME2P1, NME8, NMUR1, NOB1, NOBOX,
NOC2L, NOL12, NOL4, NOL6, NOLC1, NOS1, NOS1AP, NOS3, NOTCH1, NOTCH2, NOTCH3, NOTCH4, NOVA1, NPAS3, NPC1, NPC1L1, NPHS1, NPL, NPM2, NPNT, NPR2, NPRL3, NPTXR, NPY2R, NPY4R,
NR1D1, NR1H4, NR1I3, NR2C1, NR2E1, NR3C1, NR3C2, NR4A1, NR4A2, NRAP, NRCAM, NRG3, NRIP3, NRP2, NRXN1, NSD1, NSMAF, NSMCE4A, NSUN7, NT5C1B, NT5DC1, NT5M, NTAN1, NTF3, NTNG1,
NTNG2, NTRK1, NTRK3, NUAK2, NUCB1, NUDT16, NUDT4, NUMA1, NUP133, NUP188, NUP205, NUP210, NUP214, NUP85, NUP88, NUP98, NWD1, NWD2, NXF5, NXPE4, NYAP2, NYNRIN, OAS2, OAS3, OBI1,
OBSCN, OBSL1, OC90, OCA2, ODAD2, ODAD4, ODF1, ODF2, OFCC1, OGDHL, OLFM3, OLFML3, OOEP, OPHN1, OPN1SW, OPN4, OPRM1, OR10A3, OR10A5, OR10AG1, OR10G2, OR10J3, OR10J5, OR10Q1, OR10R2,
OR10X1, OR10Z1, OR11L1, OR12D3, OR13C3, OR13C4, OR13C5, OR13G1, OR14A2, OR14C36, OR14I1, OR14J1, OR14K1, OR1C1, OR1D5, OR1E1, OR1I1, OR1J4, OR1L1, OR1L4, OR1Q1, OR1S1, OR1S2, OR2A2, OR2A25,
OR2A5, OR2AG2, OR2AJ1, OR2AK2, OR2C1, OR2C3, OR2D2, OR2H1, OR2J1, OR2L13, OR2L1P, OR2L3, OR2L8, OR2M2, OR2M3, OR2M7, OR2T1, OR2T11, OR2T2, OR2T27, OR2T34, OR2T4, OR2T6, OR2T8, OR2W3,
OR2Y1, OR3A3, OR4A15, OR4A16, OR4A47, OR4A5, OR4B1, OR4C15, OR4C16, OR4C3, OR4C46, OR4C6, OR4D2, OR4D6, OR4D9, OR4E2, OR4K13, OR4K17, OR4K5, OR4M2, OR4N2, OR4N5, OR4S1, OR4X1, OR4X2,
OR51D1, OR51E1, OR51F2, OR51I2, OR51L1, OR51T1, OR52A4P, OR52B6, OR52E2, OR52E4, OR52E8, OR52L1, OR52M1, OR5A1, OR5AN1, OR5AP2, OR5B2, OR5B3, OR5D13, OR5D14, OR5D16, OR5D18, OR5H1, OR5H2, OR5H6,
OR5I1, OR5K3, OR5L2, OR5T2, OR5T3, OR5V1, OR5W2, OR6A2, OR6B3, OR6C3, OR6C74, OR6K6, OR6M1, OR6N1, OR6P1, OR6S1, OR7C2, OR7D2, OR7D4, OR7E24, OR7E5P, OR8D1, OR8D4, OR8H1, OR8H2,
OR8H3, OR8I2, OR8J3, OR8K1, OR8K3, OR8U1, OR8U3, OR9G1, OR9K2, OR9Q1, ORAI2, ORC3, ORC5, OSBP, OSBPL2, OSBPL7, OSBPL9, OSGIN1, OSM, OSMR, OTC, OTOA, OTOF, OTOG, OTOL1,
OTOP2, OTUD5, OTUD6A, OTUD7A, OXR1, P2RX5, P3H2, P3H3, P4HA3, P4HB, PABIR2, PABIR3, PADI1, PADI2, PAEP, PAGE1, PAGE3, PAGE4, PAH, PAK1, PAK2, PAK5, PALB2, PALD1, PAN3,
PANX3, PAOX, PAPLN, PARD3B, PARP14, PASD1, PASK, PATJ, PAX5, PAX8, PAX9, PBLD, PBOV1, PBRM1, PBX3, PCDH10, PCDH11X, PCDH12, PCDH15, PCDH18, PCDH19, PCDHA1, PCDHA10, PCDHA11, PCDHA13,
PCDHA2, PCDHA3, PCDHA4, PCDHA5, PCDHA6, PCDHA7, PCDHA8, PCDHA9, PCDHAC1, PCDHAC2, PCDHB1, PCDHB11, PCDHB12, PCDHB13, PCDHB15, PCDHB16, PCDHB2, PCDHB3, PCDHB4, PCDHB5, PCDHB6, PCDHB7, PCDHB8, PCDHG@, PCDHGA1,
PCDHGA11, PCDHGA12, PCDHGA2, PCDHGA4, PCDHGA5, PCDHGA8, PCDHGB2, PCDHGB4, PCDHGB6, PCDHGC5, PCLO, PCMTD1, PCNT, PCNX2, PCNX3, PCSK5, PDCD1, PDCL3, PDE10A, PDE1A, PDE2A, PDE3A, PDE3B, PDE4B, PDE4DIP,
PDE6B, PDE6C, PDE6G, PDGFD, PDGFRA, PDHA2, PDHX, PDIA5, PDK1, PDK3, PDS5B, PDX1, PDXDC2P-NPIPB14P, PDYN, PDZD7, PDZD8, PEG10, PEG3, PELP1, PER1, PER2, PEX16, PEX19, PF4V1, PFKFB1,
PFKFB2, PFKP, PGAM4, PGBD2, PGBD3, PGC, PGGHG, PGGT1B, PGM1, PGM2, PGS1, PHC2, PHEX, PHF1, PHF12, PHF2, PHF20, PHF20L1, PHF6, PHF8, PHIP, PHKA1, PHKA2, PHLDB2, PHOSPHO1,
PHRF1, PHTF2, PHYHIP, PI4KA, PICK1, PIGL, PIGO, PIGQ, PIGR, PIGX, PIGZ, PIK3C2A, PIK3C2B, PIK3CA, PIK3CG, PIK3R4, PIKFYVE, PILRA, PIM1, PIN4, PIP4K2A, PIP4P2, PITX3, PIWIL3, PKD1,
PKD1L1, PKD1L2, PKD1L3, PKD2L1, PKHD1, PKHD1L1, PKN1, PKNOX2, PKP1, PKP3, PKP4, PLA2G2F, PLA2G4C, PLA2G4D, PLA2G4E, PLA2G4F, PLA2R1, PLAG1, PLAGL2, PLB1, PLCB2, PLCB3, PLCD1, PLCD4, PLCG2,
PLD2, PLEKHG6, PLEKHH3, PLEKHM2, PLEKHM3, PLIN1, PLIN4, PLK1, PLK4, PLOD1, PLPP4, PLPPR2, PLS1, PLS3, PLSCR2, PLSCR4, PLSCR5, PLXNA1, PLXNB1, PLXNB2, PLXNB3, PLXND1, PML, PNCK, PNLDC1,
PNLIPRP1, PNMA3, PNMA5, PNMA8A, PNN, PNPLA7, PODN, PODNL1, PODXL2, POF1B, POFUT2, POFUT3, POGLUT2, POGZ, POLD4, POLN, POLQ, POLR1A, POLR1B, POLR1G, POLR2A, POLR2G, POLRMT, POM121C, POM121L2,
POMGNT1, PON1, POT1, POTEA, POTED, POTEF, POU4F3, POU5F1, POU5F1B, POU6F1, PPARD, PPARGC1B, PPEF2, PPFIA2, PPIE, PPIL6, PPIP5K2, PPL, PPME1, PPOX, PPP1R14D, PPP1R1B, PPP1R3A, PPP1R3B, PPP1R42,
PPP1R9A, PPP2R2B, PPP2R2C, PPP2R5D, PPP4R1, PPP6R1, PPRC1, PPT1, PQBP1, PRAG1, PRAM1, PRAMEF11, PRAMEF7, PRAP1, PRB1, PRB2, PRB4, PRDM10, PRDM13, PRDM15, PRDM5, PRDM9, PRELID2, PRELP, PREX2,
PRG4, PRH1, PRH2, PRICKLE2, PRICKLE3, PRIMPOL, PRKAG2, PRKAR1B, PRKCG, PRKD1, PRKDC, PRKG1, PRKN, PRMT3, PRMT8, PRODH2, PROKR1, PROM2, PROP1, PROS1, PROX2, PROZ, PRR12, PRR16, PRR18,
PRR23A, PRR9, PRRC2A, PRRC2B, PRRG3, PRRT3, PRSS57, PRSS58, PRUNE2, PRX, PSAP, PSAPL1, PSAT1, PSD, PSD2, PSEN2, PSG1, PSG2, PSG5, PSMB9, PSMC5, PSMD12, PSMD13, PSMD3, PSME4,
PSTPIP1, PTAFR, PTAR1, PTBP1, PTBP2, PTCD1, PTCD3, PTCHD1, PTDSS2, PTGER3, PTGES3L-AARSD1, PTGFRN, PTGS1, PTH2R, PTK2, PTPN13, PTPN21, PTPN22, PTPN4, PTPN9, PTPRB, PTPRC, PTPRD, PTPRF, PTPRG,
PTPRM, PTPRN, PTPRO, PTPRS, PTPRT, PTPRZ1, PTTG1, PUM1, PURG, PUS3, PUS7L, PWP2, PWWP2B, PXDN, PXDNL, PXT1, PYGL, PYGO1, PZP, QRFPR, QRICH1, QRSL1, QSER1, QSOX2, QTRT1,
R3HCC1, R3HDM1, R3HDM2, R3HDML, RAB11FIP1, RAB11FIP3, RAB12, RAB33A, RAB40AL, RAB5C, RABGAP1, RABL6, RAC1, RAC2, RAD50, RAD51B, RAD54B, RAI2, RALB, RALGAPA1, RALGAPA2, RALGPS2, RALYL, RAN, RAPGEF2,
RAPGEF6, RASA1, RASAL3, RASD2, RASEF, RASGRF1, RASGRF2, RASGRP3, RASSF8, RAVER1, RB1, RB1CC1, RBAK, RBBP4, RBBP7, RBFOX1, RBL1, RBL2, RBM10, RBM12B, RBM15, RBM17, RBM19, RBM27, RBM41,
RBM42, RBM44, RBM45, RBM46, RBMS3, RBMXL3, RBP3, RBP7, RCAN2, RCL1, RCN3, RCSD1, RDX, RECK, RECQL5, REEP2, REG1B, REG3A, REG3G, RELCH, RELN, REM1, RENBP, REPIN1, REPS2,
RET, REXO1, REXO2, RFPL4A, RFPL4B, RFX1, RFX2, RFX3, RFX4, RFX7, RGS10, RGS12, RGS22, RGS5, RGS6, RGS7, RHAG, RHBG, RHCG, RHOT2, RHPN2, RIC1, RIF1, RIGI, RIMBP2,
RIMKLB, RIMS2, RIMS4, RIN3, RINT1, RIPK2, RIPOR2, RLIM, RMI1, RNASE1, RNASE4, RNASE8, RNF10, RNF123, RNF128, RNF141, RNF145, RNF146, RNF150, RNF17, RNF175, RNF208, RNF213, RNF216, RNF220,
RNF25, RNF31, ROBO1, ROBO2, ROBO3, ROBO4, RORA, ROS1, RP1, RP1L1, RPAP1, RPAP2, RPGR, RPH3A, RPL21, RPL3L, RPL5, RPL9P7, RPN2, RPP38, RPRD2, RPS13, RPS19, RPS24, RPS5,
RPS6KA4, RPS6KA6, RPS6KL1, RPS7, RRBP1, RREB1, RRP1, RRP1B, RRP7A, RSBN1L, RSPH10B2, RSPO2, RSRC2, RTKN, RTL3, RTL5, RTL8B, RTL9, RTN4, RUBCN, RUFY4, RUSC2, RXFP1, RXRB, RXRG,
RYR1, RYR2, RYR3, S100A7, S100PBP, SACK1G, SACK1H, SACS, SAGE1, SALL1, SALL2, SALL3, SALL4, SAMD11, SAMD14, SAMD9, SAMD9L, SAMSN1, SAP30BP, SARM1, SATB1, SAXO2, SBF1, SBNO2, SCAF1,
SCAND3, SCAP, SCAPER, SCARA3, SCFD1, SCFD2, SCG2, SCG3, SCGB1D1, SCGB1D4, SCGB3A2, SCHIP1, SCN11A, SCN1A, SCN4A, SCN5A, SCN7A, SCNN1B, SCNN1D, SCNN1G, SCO1, SCRN1, SCTR, SCUBE1, SDHD,
SDK1, SDK2, SDS, SEBOX, SEC14L3, SEC16B, SEC24C, SEC24D, SEC31B, SECISBP2, SEL1L2, SEL1L3, SELENBP1, SELENOM, SELPLG, SEMA3A, SEMA3G, SEMA4C, SEMA4D, SEMA5B, SEMA6C, SEMA6D, SEMA7A, SEMG1, SEMG2,
SENP6, SEPHS1, SEPTIN14, SEPTIN8, SERINC5, SERPINA1, SERPINA12, SERPINA3, SERPINA4, SERPINA7, SERPINB1, SERPINB10, SERPINB11, SERPINB2, SERPINB3, SERPINB4, SERPINB6, SERPIND1, SERPINF1, SERPING1, SERPINI1, SESN1, SESN2, SETD1A, SETD1B,
SETD7, SETDB1, SEZ6L, SF1, SF3B2, SFMBT2, SFRP4, SFT2D2, SFTA3, SGCD, SGF29, SGK3, SGSH, SGSM1, SGSM3, SH2B1, SH2D3A, SH2D3C, SH2D4B, SH3KBP1, SH3PXD2B, SH3RF2, SH3RF3, SH3TC2, SHANK1,
SHANK2, SHB, SHCBP1, SHD, SHH, SHMT2, SHPK, SHROOM1, SHROOM2, SHROOM3, SI, SIDT2, SIGLEC9, SIK3, SIPA1, SIPA1L1, SIPA1L2, SIPA1L3, SIRPB1, SIRPB2, SIRT5, SIX2, SIX4, SKAP2, SKIC2,
SLA, SLAMF1, SLAMF6, SLAMF8, SLC10A4, SLC12A8, SLC12A9, SLC13A1, SLC13A3, SLC14A1, SLC15A2, SLC15A5, SLC16A5, SLC16A6, SLC17A2, SLC17A3, SLC17A7, SLC17A8, SLC18A1, SLC18A3, SLC19A3, SLC1A2, SLC1A7, SLC20A2, SLC22A1,
SLC22A10, SLC22A13, SLC22A14, SLC22A17, SLC22A2, SLC22A24, SLC22A3, SLC22A7, SLC22A8, SLC22A9, SLC23A1, SLC23A2, SLC24A5, SLC25A10, SLC25A12, SLC25A26, SLC25A27, SLC25A28, SLC25A31, SLC25A39, SLC25A43, SLC26A1, SLC26A3, SLC26A4, SLC26A6,
SLC26A7, SLC26A8, SLC26A9, SLC27A2, SLC27A5, SLC28A2, SLC28A3, SLC29A4, SLC2A10, SLC2A11, SLC2A8, SLC30A3, SLC30A6, SLC30A9, SLC31A2, SLC34A2, SLC35A2, SLC35A3, SLC35B1, SLC35B4, SLC35D3, SLC35F1, SLC35G1, SLC37A1, SLC38A11,
SLC39A6, SLC39A9, SLC41A3, SLC44A4, SLC44A5, SLC45A2, SLC45A4, SLC47A2, SLC4A10, SLC4A1AP, SLC4A2, SLC4A3, SLC4A7, SLC4A9, SLC5A10, SLC5A11, SLC5A5, SLC5A6, SLC67A1, SLC6A18, SLC6A4, SLC7A10, SLC7A11, SLC7A4, SLC7A7,
SLC7A9, SLC8A1, SLC8A2, SLC8A3, SLC8B1, SLC9A2, SLC9A5, SLC9C1, SLC9C2, SLCO1A2, SLCO1B1, SLCO1B3, SLCO1B7, SLCO1C1, SLCO2B1, SLCO3A1, SLCO4C1, SLCO5A1, SLF2, SLFN11, SLFN12L, SLFN5, SLIT1, SLIT2, SLIT3,
SLITRK2, SLITRK4, SLK, SLMAP, SLU7, SMAP1, SMARCA1, SMARCA2, SMARCA4, SMARCA5, SMARCB1, SMARCD1, SMC1A, SMC1B, SMC2, SMC3, SMCHD1, SMCR8, SMG5, SMG6, SMG7, SMG8, SMIM3, SMO, SMPDL3A,
SMR3B, SMTN, SMURF1, SMYD1, SNAP91, SND1, SNRPA, SNRPB, SNTB1, SNX12, SNX15, SNX18, SNX29, SNX29P1, SNX29P2, SNX33, SNX6, SOAT1, SOCS4, SOCS6, SORBS2, SORCS2, SORT1, SOS1, SOWAHB,
SOWAHC, SOX17, SOX5, SOX6, SP100, SP110, SP140, SP140L, SPAG16, SPAG17, SPAG8, SPANXD, SPANXN2, SPATA20, SPATA31D1, SPATA31D4, SPATA31F1, SPATA6L, SPATA9, SPATS2, SPCS1, SPDYE1, SPEF2, SPEM1, SPEN,
SPG21, SPHKAP, SPI1, SPINK13, SPINK5, SPINT1, SPNS3, SPOCD1, SPOCK1, SPOPL, SPRED2, SPTA1, SPTB, SPTBN1, SPTBN2, SPTBN5, SPTLC3, SPZ1, SQOR, SRCAP, SRF, SRGAP3, SRL, SRP54, SRPK2,
SRPK3, SRPX2, SRRM2, SRRT, SRSF4, SS18, SSBP3, SSTR3, SSX1, SSX3, SSX5, ST13, ST18, ST3GAL1, ST3GAL3, ST6GALNAC3, ST7L, STAG2, STAMBP, STARD3, STARD8, STAT1, STAT2, STAT5B, STEAP2,
STK24, STK26, STK32C, STK40, STON1, STON1-GTF2A1L, STRA6, STRBP, STRN3, STX18, STX3, STX7, STXBP2, SULT1C4, SUN3, SUN5, SUPT6H, SUSD1, SUSD2, SV2B, SVEP1, SWAP70, SYCP1, SYCP2, SYF2,
SYMPK, SYN1, SYNDIG1, SYNE1, SYNE2, SYNPO2, SYNPO2L, SYNPR, SYT10, SYT13, SYT14, SYT16, SYT3, SYT9, SYTL2, SYTL3, SYTL5, SZT2, TAAR2, TAB1, TAB3, TACC2, TAF1, TAF1L, TAF2,
TAF3, TAF6, TAF6L, TAF7L, TAF9B, TAFA5, TAGAP, TANC1, TANGO6, TAOK2, TAS1R1, TAS2R10, TAS2R16, TAS2R19, TAS2R30, TAS2R7, TATDN2, TBC1D1, TBC1D10A, TBC1D14, TBC1D16, TBC1D17, TBC1D2, TBC1D25, TBC1D3,
TBC1D8B, TBCCD1, TBL1X, TBX15, TBX18, TBX22, TBX5, TC2N, TCEAL3, TCERG1, TCF20, TCF23, TCF25, TCF7L2, TCHH, TCHHL1, TCN1, TCOF1, TDG, TDO2, TDRD6, TDRD9, TECPR2, TECTA, TENM1,
TENM2, TENT5B, TEP1, TERT, TESK1, TET1, TET3, TEX11, TEX14, TEX15, TFE3, TFEC, TFIP11, TFRC, TG, TGFBRAP1, TGM3, TGM5, TGM7, THAP7, THOC2, THOP1, THSD7A, THSD7B, TIAL1,
TIAM2, TIE1, TIGD3, TIGD6, TIGIT, TIMCC, TIMELESS, TIMM13, TIMP1, TIMP2, TIPARP, TJP1, TJP3, TKFC, TKT, TLE2, TLL2, TLN1, TLN2, TLR1, TLR4, TLR5, TLR6, TLR7, TLR8,
TLR9, TM2D2, TM2D3, TMC5, TMC7, TMCC2, TMCO2, TMEM100, TMEM117, TMEM120B, TMEM131L, TMEM132A, TMEM132B, TMEM132C, TMEM132D, TMEM156, TMEM168, TMEM171, TMEM177, TMEM184A, TMEM215, TMEM26, TMEM33, TMEM40, TMEM59L,
TMEM63B, TMEM63C, TMEM81, TMEM87A, TMEM95, TMLHE, TMOD4, TMPRSS11E, TMPRSS11F, TMPRSS15, TMPRSS2, TMPRSS7, TMTC4, TNF, TNFAIP2, TNFRSF10B, TNFRSF19, TNFRSF1B, TNIK, TNIP1, TNK2, TNN, TNNI3K, TNR, TNRC18,
TNRC6B, TNS2, TNS3, TNS4, TNXB, TOP1MT, TOR1AIP2, TOR2A, TP53, TP53BP1, TP53BP2, TP53I3, TPCN2, TPD52L3, TPI1, TPM1, TPR, TPSB2, TPSD1, TPST1, TPTE, TPTE2, TRAF5, TRAF6, TRANK1,
TRAPPC12, TRAT1, TREML4, TRHDE, TRIM16L, TRIM3, TRIM35, TRIM36, TRIM37, TRIM42, TRIM47, TRIM55, TRIM58, TRIM61, TRIM62, TRIM64C, TRIM65, TRIML1, TRIP11, TRIP4, TRIT1, TRMT11, TRMT1L, TRO, TRPA1,
TRPC3, TRPC4, TRPC5, TRPC7, TRPM2, TRPM6, TRPM7, TRPV1, TRPV5, TRRAP, TSC2, TSC22D2, TSC22D3, TSEN2, TSGA10, TSHZ1, TSHZ2, TSHZ3, TSPAN5, TSPAN8, TSPOAP1, TSR2, TTBK2, TTC13, TTC16,
TTC19, TTC21A, TTC21B, TTC24, TTC3, TTC39B, TTC5, TTC6, TTC7A, TTF2, TTLL10, TTLL11, TTLL12, TTLL4, TTLL6, TTLL9, TTN, TUB, TUBA3D, TUBB1, TUBB2A, TULP2, TULP4, TXN2, TXNDC16,
TXNDC2, TYK2, TYROBP, U2SURP, UBA1, UBA7, UBAP1, UBAP2, UBE2NL, UBE2U, UBE3A, UBE3C, UBE4A, UBE4B, UBL7, UBOX5, UBQLN2, UBR1, UBR4, UCN3, UGGT2, UGT1A6, UGT1A7, UGT2A1, UGT2B11,
UGT2B4, ULBP1, ULK1, ULK2, ULK3, UMODL1, UNC119B, UNC13B, UNC13C, UNC45A, UNC45B, UNC5C, UNC5D, UNC79, UNC80, UNK, UPF1, UPF2, UPK1B, URAD, URB1, UROC1, USH1C, USH2A, USHBP1,
USP11, USP13, USP17L2, USP19, USP21, USP24, USP25, USP29, USP32, USP33, USP37, USP4, USP41P, USP42, USP47, USP50, USP54, USP6, USP6NL, USP9X, USPL1, UTP11, UTP14A, UTP14C, UTP15,
UTP6, UTRN, UTS2, UTS2B, UVRAG, VAC14, VANGL1, VCAM1, VCAN, VCX, VGLL1, VIL1, VILL, VIRMA, VLDLR, VN1R2, VNN1, VPS13B, VPS13C, VPS13D, VPS26B, VPS50, VRK3, VWA1, VWA2,
VWA3A, VWA5A, VWA5B1, VWA5B2, VWC2L, VWCE, VWF, WAPL, WAS, WASHC5, WDFY3, WDFY4, WDR11, WDR33, WDR4, WDR53, WDR59, WDR62, WDR7, WDR87, WDR90, WDR93, WFDC2, WFDC3, WFIKKN1,
WFS1, WHAMM, WHRN, WNK2, WNK3, WNT1, WNT8A, WRAP53, WSB2, WWC3, XDH, XIAP, XIRP1, XIRP2, XK, XKR4, XKR9, XPC, XPNPEP1, XPNPEP2, XPO6, XRN1, XYLB, XYLT1, XYLT2,
YLPM1, YY2, ZBBX, ZBTB21, ZBTB24, ZBTB7B, ZBTB8B, ZBTB9, ZC3H10, ZC3H12B, ZC3H3, ZC3H4, ZC3H7A, ZCCHC12, ZCCHC13, ZCWPW1, ZDBF2, ZDHHC18, ZDHHC8, ZEB1, ZER1, ZFAND6, ZFHX2, ZFHX3, ZFHX4,
ZFP2, ZFP28, ZFP42, ZFP64, ZFP82, ZFR2, ZHX3, ZIM2, ZIM3, ZKSCAN2, ZMAT1, ZMIZ1, ZMYM3, ZMYM4, ZMYND10, ZMYND11, ZMYND15, ZMYND8, ZNF106, ZNF107, ZNF112, ZNF141, ZNF142, ZNF169, ZNF174,
ZNF18, ZNF181, ZNF182, ZNF185, ZNF189, ZNF197, ZNF205, ZNF215, ZNF217, ZNF222, ZNF224, ZNF229, ZNF23, ZNF230, ZNF257, ZNF266, ZNF267, ZNF273, ZNF274, ZNF275, ZNF28, ZNF280D, ZNF283, ZNF285, ZNF292,
ZNF30, ZNF300, ZNF302, ZNF337, ZNF341, ZNF354B, ZNF354C, ZNF358, ZNF365, ZNF391, ZNF395, ZNF407, ZNF419, ZNF426, ZNF43, ZNF430, ZNF433, ZNF44, ZNF443, ZNF444, ZNF446, ZNF45, ZNF451, ZNF470, ZNF471,
ZNF479, ZNF480, ZNF484, ZNF493, ZNF496, ZNF500, ZNF501, ZNF511, ZNF521, ZNF527, ZNF536, ZNF549, ZNF550, ZNF555, ZNF556, ZNF559, ZNF560, ZNF563, ZNF564, ZNF565, ZNF574, ZNF575, ZNF582, ZNF594, ZNF598,
ZNF599, ZNF606, ZNF616, ZNF626, ZNF628, ZNF630, ZNF641, ZNF648, ZNF652, ZNF658, ZNF66, ZNF672, ZNF679, ZNF683, ZNF684, ZNF699, ZNF703, ZNF709, ZNF71, ZNF711, ZNF716, ZNF721, ZNF729, ZNF746, ZNF747,
ZNF75D, ZNF77, ZNF783, ZNF791, ZNF804A, ZNF804B, ZNF81, ZNF823, ZNF827, ZNF831, ZNF835, ZNF841, ZNF862, ZNF878, ZNF879, ZNF91, ZNF98, ZNF99, ZP4, ZPBP, ZPLD1, ZSCAN10, ZSCAN12, ZSCAN29, ZSCAN30,
ZSCAN32, ZSCAN4, ZSCAN5B, ZSWIM3, ZSWIM5, ZXDA, ZYG11B
